# Tinea Capitis

Organism: Homo sapiens
Source: Harmonizome dataset DisGeNET Gene-Disease Associations
Set type: disease
Association: gene-disease associations curated from genetic association studies
Measurement: genetic association by data aggregation from genome-wide association and other genetic association studies

A dermatophytosis that results_in contagious fungal infection located_in scalp, located_in hair of head, located_in eyebrow or located_in eyelash, has_material_basis_in Ascomycota fungi that belong to a group called dermatophytes and has_symptom itching of the scalp, has_symptom pus filled lesions on the scalp, and has_symptom patches of hair loss, sometimes with a 'black dot' pattern. (Human Disease Ontology, DOID_4337)

Genes (12):
CAMP, CCDC6, F9, LGALS4, LRP1, MT-ND1, MVP, PTCH1, PTPRA, RET, RPSA, TAS2R38

Link: https://www.disgenet.org/browser/0/1/0/C0040250
